Organism: Homo sapiens
Source: GTRD 20.06 (part 3 of 4)
Method: at least one ChIP-seq meta-cluster of the factor in the promoter, -1000 to +100 bp from the transcription start site

Bound genes, continued:
CDC37 FBRSL1 ENSG00000260285 PRSS33 AP001178.1 AL645941.1 SP5 HES4 TSPO LEKR1 GFRA1 ENSG00000267858 PLOD1 NELFA AAMP ZNF497 CUL9 CDC42BPG ZSWIM9 RIT1 ENSG00000281311 NARS2 TMC1 TNS2-AS1 ENSG00000281772
C19orf44 VRK2 NPFFR1 PLEKHG3 ENSG00000245958 EPS8L1 NKILA HOXD3 GLRX2 ZNF594-DT SSR2 ENSG00000257303 DEXI WDR45B MRGPRF MGME1 NPAS1 FBXO17 OST4 SAP130 TADA3 CDK5RAP1 ZNF511 PPIF CRELD2
VPS28 EHHADH SNORD13D TFIP11 CSK ENSG00000275906 SGMS2 PSMD8 AC055811.3 ANO10 ENSG00000278200 IFNAR1 MIR182 TXLNG FGF20 GATD1-DT PPP1R1B SUSD4 UBE2D2 ALYREF SETBP1-DT FLJ30679 ATXN1 NATD1 INTS15
S100A11 TMBIM6 CXCL2 CDK13 LIMS2 SVIL OCRL GNG5 NUCLEOLIN NPTN YARS1 PEDS1 PLEKHG6 HMGB2 GRTP1 SKIC3 WDR62 L3MBTL3 AL138731.1 THAP1 NFATC1 CNOT1 ENSG00000258655 ZNF341 PPM1B
PLEKHA8P1 PRRT2 ERI2 ENSG00000278026 CTTN TF LINC03143 CENPBD1P DIS3L2 KATNAL2 RNF19B RNU6-166P ZCCHC4 PM20D2 FBXL3 D2HGDH IL10RB ENSG00000270409 SORBS3 RNU6-584P IGFALS AC010198.1 XPR1 ACE ENSG00000279282
KATNA1 IFT25 KCNQ5 NOL4 ENGASE PGF CENPE NIBAN2 RPS6KA2 CCNQ TMEM30A-DT H3-3B ELP5 SLC16A10 FOSB GPR176 SNX11 SLC39A1 UNC13D ZNF584 TRIM9 MMAB HDAC7 COA6-AS1 TRAF4
HPDL TRABD LEF1-AS1 HDAC9 EFNA4-EFNA3 LMO4 ODF2 ZMYM3 POLR3H LMO3 QPCTL PCBP2-OT1 LNPK ELOVL6 ITGA11 KLHL5 TP53INP2 ENSG00000271378 ENSG00000269145 TPGS2 USO1 TERC MTPAP RAD50 NDUFS8
HSD17B1 ENSG00000251151 NXPH3 KYAT1 ENSG00000258658 ENDOD1 KREMEN1 FADS2 ANKRD24 GPR6 TIGD5 MKS1 COCH TRIB2 RAB11FIP2 KPNA1 TAS1R3 PPP1R13B MRPL18 HSD11B1L ACER2 CDKN2B MIR3976 TSGA10 PAXBP1-AS1
AL359091.4 ENSG00000277830 RPLP1 DNMT3B AC021237.1 CDK18 KRT18P34 ZNF773 SLC8B1 LINC00339 CDC42EP4 AP006621.1 ARNT TGFBR1 LOC102724357 NCKIPSD GEMIN6 MPV17 PPCDC KXD1 MIR1302-3 ENSG00000270412 HSPA4L ENSG00000228292 LINC02028
GNAI2 CMYA5 GCAT SMARCAD1-DT ENKUR HDHD3 KRAS ENSG00000267624 LARP1 AGTRAP THOC7 ENSG00000256591 CTDSP1 COMMD7 DUSP8 MIR5188 PKD2L2 CCR10 RNF167 TBC1D14 PRAG1 MIR6853 AQP11 MCAT LRRC75B
TENT5A SIRAL1 DNAJB2 R3HDM2 ECHDC1 MANEAL XRCC3 TMUB1 TMEM231 ZMYND19 GCLM TMEM87B ENSG00000228624 ENSG00000267986 A2ML1 ENSG00000214330 AC145285.6 AC147067.1 ENSG00000280129 GOLGA7B ENSG00000241889 BCAS3 FBXO11 SIDT2 HECW2
WRNIP1 SIRT7 SLC40A1 MACROH2A2 RNU6-9 KAT7 ZNF408 OCEL1 MED4 ZBTB7A RASSF5 PHF10 ENO2 MEMO1 SOX12 SPATA6 PHF13 USP20 ANXA4 CEP164 VMA12 ATG3 MYNN ENSG00000259066 PDP1
LINC00612 LOXL3 EXOC5 VDAC2 DSTN MBTD1 EIF4EBP1 USP25 CD72 NTRK1 FNIP1 LINC01876 MLLT10 VTN CNOT11 LINC00466 PHACTR2 TMPPE RBMS3 PGBD1 DENND4B PLSCR3 KRIT1 B3GALT4 SPECC1
FGFR4 SNORA73A GSAP CLPTM1L ENSG00000257407 NIT1 MIF4GD-DT GRAMD1B STARD13 EEA1 HAFML ENSG00000228801 AP1G2 JUN CCDC126 MXD4 ACSM2B GLUL C7orf78 VPS45 PSMC3 TYW1 PSCA LCAT ENSG00000230630
PTCH2 HIBCH RAB4B IL17RA MAU2 ENSG00000280354 ENSG00000259784 RRAGD PGAP4 ACP2 TTC6 KHNYN PLEKHA8 ETNK2 ENSG00000234494 ENPP3 DAB1 LINC02985 FKBP1A LIMK2 ZNF346 AC015674.1 ENSG00000271938 DFFB DNAAF1
SSBP3 ENSG00000240875 ANXA2 LRRC32 IRF3 ODAD1 SHANK2 ENSG00000275106 ENSG00000272250 SDE2 EME2 SRGAP2C AC073046.1 PC TBX1 MAPKAPK5 LINC02614 ENSG00000237786 CHKA RPRD1B ZCCHC2 AP001107.5 CYB5D2 TBC1D22A LRRC61
LOC105372705 CDC40 SRRM5 TALDO1 YPEL3-DT ZDHHC24 ANAPC2 MIR4522 NLE1 SMARCA1 RPS28 RBSN AC008686.1 MRPL53 G2E3 BRK1P2 RN7SL160P NR1I2 KDSR-DT H2BC17 KCNG1 ZNF282 C2orf68 ZNF860 PCSK5
TBL2 STAM2 DENND11 RTN4R ABCC6P1 LASP1 MAL2 EBF2 THAP8 HNF4A CHD2 TRMT9B KMT2D ENAH ENSG00000253695 TRAV22 ACY1 STAU1 TMLHE CMC1 PPM1M NFKBIB CTU1 KIDINS220 WDR73
BEST1 INTS6 RNF123 LNP1 PASK EPHA5 HSPA6 SCGB2B2 ENSG00000278404 KCNJ4 AC005332.1 RGS9BP TERT ISLR2 NDUFAF4 MTND4LP9 SH2D7 ENSG00000256287 BHLHE40 RTN3 LYZL6 TRAM2 POLR2E SDCCAG8 RHOF
RHBDD2 MTDH ENSG00000272277 TTC23L CCND3 PFKFB4 DBX2 COQ9 MIR5091 PICALM HLX-AS1 RPS6KA4 AL360012.1 WNT10A SS18L1 MAPKAPK3 UBL3 AC010761.2 AC018730.1 EPS8 GON7 ENSG00000270344 FITM1 BACE1 RAB6A
FAM3A ZNF74 PARP6 RN7SL116P AL645924.1 AC242426.3 TSPAN15 C1orf167 CRAMP1 TET2 GADD45A WTAP CERK DUS3L DNAJA2-DT AL442071.1 ABCG2 RAB11A NDUFAF5 Telomerase-vert NAV1 ENSG00000231294 BSDC1 AHSA2P ENSG00000260874
MANF MAML1 FIP1L1 MOV10 RN7SL19P STX18-AS1 SPRED1 PRMT5 CIMAP3 TRPT1 TANGO2 ZSCAN29 CYBRD1 SUB1 KCNS2 VWA1 ENSG00000263293 ZBTB14 DSC2 SART1 COPG2 ENSG00000282827 ENSG00000226886 RAI14 LINC00706
AC011473.3 ALDH6A1 MLH1 ENSG00000231441 LSMEM1 TMEM132E-DT ENSG00000265257 ENSG00000279227 SEL1L2 ERC1 ARAP2 S1PR3 LRRC78P TMEM263-DT ENSG00000233937 CCDC24 ENPP7 DNAAF8 ENSG00000245552 ENSG00000272273 UBE4B OR11A1 TMTC1 IGF1R RN7SL521P
MAN1C1 ATP9A TUBG1 MIR4264 LINC01465 ATP5MC1 USP31 ACBD4 NEDD1 TMEM158 VSTM5 MCRIP2P2 LOC110467522 PNO1 SORL1-AS1 ATP2A3 SYNJ2 THBS3-AS1 TLCD3A C1orf216 CDV3 BNC2 ZBTB11-AS1 PPIL4 EDEM2
BCRP8 ZBTB2 IRAK1 LOC105371062 KIF16B MYO10 PSMD2 ENSG00000248503 NAMPT-AS1 PSMD6 MARCHF10 ELK4 DPYS ALDH2 ZNF391 DYNC2I2 MIR212 ENSG00000281227 DPPA3P6 AVPI1 LRP1 DEPDC5 MYL3 TMEM52 STUB1
LOC100420534 AC026803.2 AC145207.2 NAP1L4 CCDC117 SLC39A6 TBC1D9 ESD LRRC37A11P ZC2HC1A MRC2 FAM120A SARNP CDKN1A GRIK4 ENSG00000279602 ENSG00000186301 DNLZ C1QTNF5 SNTA1 SPCS3-AS1 ELP4-AS1 SKIC2 PPIE GATA4
LINC00929 NDFIP2 C17orf58 PPP1R35 PARP9 ULK3 ERGIC1 MED10 C9orf43 ATP1A1 COG4 TMEM223 MAFA FRA10AC1 MFSD6 SIL1 GSK3B-DT NRG2 TOX3 STRBP MMP23B EIF4EBP3 JOSD2 ATXN2 ZNF891
RAB3IP PLIN5 DNHD1 KMT2A TAF10 MIR4449 UFD1-AS1 RBM4 HOXA5 ENSG00000226783 ENSG00000228252 AC104123.1 SUMF2 TSPAN7 LOC124902923 MIR4519 CEP135 AL161669.3 ZNF764 SYT5 TMEM176A KRT41P MED23 F2RL1 IER2
CELF5 FAM229A SOD2 INTS11 URAHP ENSG00000282996 ENSG00000274717 LOC105370103 SLC15A4 AC108025.1 CD2AP BIN1 MAD2L1BP Z93930.2 PRKG1-AS1 SUMO2 FHDC1 C8orf33 GRINA ZNF652 ENSG00000264538 MIR301B SLU7 EIF4G2 NEK8
PAQR8 RAVER2 AP005901.2 LINC00261 GNB1 COL9A3 AC092132.1 RNMT AL136131.3 SLC26A10P PDGFB MEST APAF1 MAPKAPK5P1 RPL18A SNX2 TRIM47 ARHGAP8 GALNT7-DT BBS2 AGL H3C4 USP42 ENSG00000188002 FXN
FAM241B C7orf57 IGF2BP3 AC244100.2 CMTM6 ENSG00000259080 ITCH NMT1 TMEM178A DPYD PET117 CDHR5 DCAF15 FLVCR1 CDC14A FASTK TET3 AL355803.1 PPP1R12C RPS27AP4 SMARCA2 GRK6 ENSG00000261459 LOC124904634 MASTL
PDAP1 MATN2 CAMK4 GTF2H4 AP001062.2 HOXC-AS1 TRAPPC9 DONSON ZFP2 AC020922.4 STOX2 CZIB BLOC1S3 ZNF410 ENSG00000258982 MICAL1 APP-DT UCK1 ZNF583 INTS1 RGS19 AC112907.3 PLEKHF2 PTBP2 TFR2
LANCL2 B4GALT6 SLC35B3 RPL12 ABCB6 MAFG-AS1 MIEF1 ENSG00000225975 OLIG3 MPST LOC101929609 SDK1 F10 GRSF1 AURKC ARSI DYSF RPL10A MORC3 ENSG00000265342 LYAR CWF19L2 PARVA CSTF3-DT ENSG00000272741
TBX21 RPRML INHA STX2 AC007637.1 ATP8A1 AC026202.3 MED22 PIGO ENSG00000232994 ENSG00000268533 ATP5ME SECISBP2L RPS21-DT LRRC47 PPFIA4 RNU4ATAC ENSG00000279075 ENSG00000236643 DDB1 CXXC5-AS1 SNORA24B TJP3 SETD1B MAP4K3
R3HDM4 RAB23 COA8 ZNF639 NUP85 ENSG00000264860 STXBP6 PDP2 P4HA3 USF3 CNNM4 HYOU1 AHDC1 PAX8 KASH5 MINDY2 MON2 PCBP1-AS1 RUSF1 ELN MGAT4A POLR1G PIP4K2A STT3A REC8
AC016405.2 ADAP2 WDR43 PKNOX1 AL162311.3 AC108002.1 PHLDA1-AS1 EIF4A1 JAG2 AP001453.1 PELATON RBM48 AC100801.1 ENSG00000249085 IGF2BP2 ENSG00000260342 TPCN1 SFXN1 NPC2 ZNF470 MADCAM1 GRP CENPM PSMA3-AS1 DUSP4
SRSF7 ENHO CTTNBP2 TRIM44 GPR22 FZD9 PRKDC ENSG00000225746 LARGE2 LYPLA1 AC012313.7 CRLF1 CCDC32 TAFA2 CCNDBP1 NFU1 ATAD2B SMPD4 PTPN21 TMEM143 RABGGTA NEMP2-DT TNRC6A TBC1D13 PSEN2
RAPH1 ENSG00000272657 ENSG00000228616 CCS ATG7 SRM AGK-DT SOWAHB SLC39A7 UBE2I EXTL2 NR3C2 ATG2A PIK3CD-AS2 PEG3 INKA2 FAM76B HNRNPA0 MROH1 SMIM22 PTPN18 LHB GDF9 SDC4 ENSG00000203804
BDNF RPL5P30 ENSG00000228709 SLC75A1 ENSG00000228791 AC008115.1 RNU7-194P C11orf86 POMT2 INPP1 ATP5MJ PIMREG RARA NEIL2 NR1H3 WNK3 TMEM62 CCDC85C PRKRIP1 PSMB8 ATXN7L3 ZNF76 AC132872.2 TMEM277P STON1-GTF2A1L
ETAA1 AC104564.3 LRSAM1 BTG1 SNHG18 VWA8 SNORD25 MAF DENND6B AL132801.1 ENSG00000280229 RAVER1 PHRF1 STXBP4 AC087612.1 MIR3131 ZBTB1 LOC105373974 NRTN FZD6 ALPK1 NSMCE4A ZFAND6 LINC02982 DEK
TRIM67 PCCA PPP3CA REPS1 ARFGEF2 HCFC2 LINC02112 FAM222A ZBTB45 OTUD7B FAM21EP CRKL AC027682.3 SIX1 DEFB128 AZIN1 HNRNPUL1 BCKDK LOC101927609 EMP3 MYO1D SYNE4 VSIR PPM1E TLX2
LITATS1 PPP2R5B ARMC2 NUP50-DT AL023881.1 TXLNA CPTP TDP1 WNT5B DTNB MAK HSP90B1 ENSG00000171570 MIR3178 VWCE TNIP1 CKLF-CMTM1 RPL6 EPOR WDR54 TMTC2 NUP188 ENSG00000279126 RUNX2 FHIP1B
TLK1 CERS2 ILF3-DT MILIP PRELID3BP5 SMG6 BFAR ETS2 ZNF799 DGAT2-DT UBAC2-AS1 YIF1B PON3 TOP2B KLHL14 SCO1 TRIM62 CRY1 SYNGAP1 AC135050.3 TXNL1 TRUB2 UBE2V2P4 TMBIM1 SHANK1
STK32B VAV3 ZNF500 COPS8 CATSPERT ENSG00000167807 ENSG00000226803 GRHL3 RAB40B AK6 CNNM3 SETX ESRRA CBX7 AL513320.1 BATF3 ANKRD54 ESYT2 YDJC ITPKC NPR3 BLVRB C1orf21-DT ENSG00000199218 MAPK8IP3
ARID4B PAPSS2 LINC01979 IRAG1-AS1 ENSG00000267121 NEAT1 BCKDHA LIFR NREP TADA2A ACLY MAK16 MIR33B RPS6KA3 CHMP5 ELF2 MZT2B PTPRG NRBP1 AC005229.4 LINC02983 SBNO2 ZNF146 LYSMD3 ANKIB1
SLC35A5 PALMD KHDC4 LOC124905068 UNC80 ZNF706 ZBTB12 FXYD2 ENSG00000230157 LZIC ORMDL2 CCDC138 KIF15 SOCS1 AC010907.2 AKIRIN1 ZNF343 PLA2G4C C1S SCAND3-AS1 LOC105372253 ENSG00000263627 ZC3H6 TM4SF1-AS1 MAP2K5
PPM1G COBLL1 TBX18 GART MAST3 DKFZP434A062 CCDC71 CCNG1 HOXA4 TAMALIN TSC22D4 AC097634.2 GTSE1-DT AC003682.1 ENSG00000283151 CAMK2D NFE4 AQP6 PHYHIPL ENSG00000186448 CTBP2 TMEM248 ESAM-AS1 HNRNPH1 PLXNC1
MED26 REEP6 DBNL RNU6-1053P IZUMO4 SYDE2 AKAP8 ENSG00000267036 HTR5A PLEKHH1 ZNF692 NDUFV3 NR2C2 LRRC3 SNHG7 ENSG00000230084 ISYNA1 SAMTOR CHST12 STK38 MIR466 YWHAG PPP1R9A-AS1 ENSG00000228903 TBL3
PPP1R9A TOMM5 CEP104 VEZF1 CKB SLC2A1-DT RNF7 VAT1L NEUROD1 LRRC46 PHC2 ENSG00000213250 ZNF843 NFE2L1 SLC11A2 AC119403.1 SPACA9 ENSG00000260992 ZNF521 ENSG00000266954 GSK3B SPOUT1 SMG1P3 AL161757.2 ZNF778-DT
AC102945.1 KANK3 HOXC9 RWDD1 AC007375.3 SRSF6 SHCBP1 NFYA SOBP PSMB3 TUBB4A AGPAT2 ARL15 PHF20L1 AXL ENSG00000270607 AIG1 LINC01851 ABO LINC02280 ENSG00000212528 STEAP3 TSR1 NSD1 ATG12
SARM1 ANKRD50 PXT1 SCAND3 ENSG00000254363 RPL38 NDUFB2P1 OTULINL NUDT22 NOB1 XKR6 SSBP2 LOC124900217 AP001160.2 ENSG00000247324 HELB GCLC FZD8 PCBP2 APOE TBCD SEC22A ITFG2-AS1 GAS2L1 ENSG00000279140
EDC3 SLC2A10 RNA5SP425 ENSG00000274915 OCLN TRIM36 PDE2A NT5DC2 AP005329.3 DNAJC22 NAP1L1 GFY LINC00667 RASGEF1A PABPC1L LMNB1 PIN1-DT DALRD3 MIR4427 RPL6P26 DSE TPRA1 GSN SELENOOLP HYAL3
DIP2B ZC3H7A AKT1 NLRX1 HLCS-AS1 BRWD1 ENSG00000267750 INSM2 AC010223.1 MTM1 MTNAP1 CNOT2 RUVBL1-AS1 ENSG00000270494 FRS2 HHAT ENSG00000180610 MEGF8 HEMK1 AC114489.1 SPIRE2 TTC9C AC005256.1 TLE1 CLDN6
AC023481.1 F12 NHSL3 ENSG00000261514 FITM2 C1QTNF6 GOLGA7 MYH14 ARMC9 LINC01143 TGFBR3 GOLGA7B-DT LOC124900275 RB1 USF2 SYNCRIPP1 MIR22HG TRIP10 ANKRD52 TMEM42 TIGD2 LINC01159 RXRA SNAPC5 MYPOP
PSPH PIGQ LMBR1 ACTN1-DT LAMA1 MAST4 ACSS2 PYURF EIF4E1B LINC02961 LHCGR AC068205.2 AC068790.6 ADGRE2 LRRK2 GPAA1 NOL4L ARFGEF1-DT ENSG00000279613 STRN3 SSRP1 MCEE ENSG00000246982 ACD PWP1
C10orf67 ROR1 ENSG00000248925 CCT4 MRPL33 KRT18 RTN4 AC110792.3 LMO2 BUD23 STAT3 MIR5695 ENSG00000272916 RAD51AP1 PPIG AP1AR VIM ELOVL2-AS1 DGKZ ENSG00000235943 HPF1 SPDYA SLC22A3 MOAP1 FBXO45
CCDC18 NRGN PUM1 ENSG00000225779 SAMM50 SNORD15A ZNF205 ORAI1 SCAPER AKR1A1 KCTD11 AP002770.1 GTF2IRD1 SAMD8 ARHGAP22 PTP4A2 NHLRC3 ZDHHC8 LOC105374971 LOC729654 SMC3 RNY4P16 PRDX2 KIF13A PPP1R37
DPP6 ABCA17P CCDC91 GPBP1 ENSG00000279344 ZBED4 PPARA PSD FYN ENSG00000278957 MISP3 KCNK12 AC093915.1 MINDY2-DT SNORD46 GVQW3 ASPDH LBHD2 DUT ZNF865 ENSG00000229766 SPRED3 MIR1256 DNM1 SCARA3
SEMA4B ZBTB44-DT IGFBP2 RNF20 FH SLC4A7 SLC25A1 ENSG00000229862 DDX50 CBFA2T2 COPA HOXA-AS3 LAG3 TOP1MT CNTNAP1 MBP SPIRE1 MIR4434 SNAPC2 DEDD2 EFS SLC35C1 ACSS3 TMEM132E ANKAR
LRP8 GANAB RAD17 ZNF133 TIMM22 KCNK13 RNU12 CLDN7 SNORD13 RAB12 AC067750.1 RNF25 ZCWPW1 ENSG00000216624 LYRM1 NCBP2AS2 NLRC5 RFX5 MED8 PDE4D PI4KA ENSG00000261884 TOMM20L MICU3 CHPT1
KCTD12 CST3 SLC4A11 TMEM69 CENPU ENSG00000263788 CIRSR HCG18 EMCN MACIR SREK1 TM7SF2 AC016257.1 GJA3 TUNAR TMEM141 AC015849.2 GPSM3 PTPN9 NR2F1 SNHG31 OTOP2 AL355974.2 TMX4 TRA2B
ENSG00000232912 PKDCC PRDX1 ENSG00000256950 ABHD15 ENSG00000248275 ENSG00000257497 PCSK7 TNRC18 CAST LAPTM4B MIR4757 MSX1 ZNF775 MDC1-AS1 CEP350 CCDC38 RIOX1 ENSG00000267598 NDUFA7 ZXDC METTL27 HAUS1 AC008734.2 CLU
MANSC1 KLC1 SNX15 DLX2-DT PMS2 ANKRD46 ENSG00000268858 FBXL16 HPS6 JPX ACIN1 ZNF414 ENSG00000271335 ENSG00000227195 DGKQ AL359764.1 RHOB MFSD2B LGALS3 LOC124901355 NDUFAF6 LRRC24 ENSG00000258691 WWC3 MDGA1
TOM1L1 PAK5 KCNK7 BUB1 ACTR2 MRPS26 TEX10 AL512598.1 SIM2 PRKAB1-AS1 SEMA5A RPL29 TRIM13 SYNCRIP RASAL2-AS1 TTLL11 TRIM2 USP43 NUDT9 ATP5PO ENSG00000267751 HCG27 NMRAL1 SAT2 EPC1-AS1
KCNQ2 TSPAN12 RFFL CAMK2N1 RNF187 ZNF668 ESRP2 SDC2 EMC8 MTUS1 AARS2 PPP4R4 ENSG00000260735 SNX17 NDRG4 CRYL1 LOX AL158211.3 TRMT112 ATP6V1C1 MT-TM FAS IGSF11 SLC39A4 EXPH5
TPRN LRRC28 ITGA3 PHF20 HEMK2 ZNF462 PFKP-DT ARID1B AC009812.1 MIR153-1 FBXO31 PUS3 ROR2 PDK1 AC008667.3 TMCC1 DAPK2 HSD17B4 ENSG00000233547 ZNF555 SLC35F6 RNF139 RPS6KC1 CDC42 LRRC37A5P
SYCE3 CHML ENSG00000272931 KCTD8 ASB7 ATF4 C11orf65 TGFB1 AC005606.2 REXO1 PHACTR4 HSPA8 BHLHE40-AS1 ENSG00000253395 TEX22 SCLT1 TDRD7 NRXN2 LINC01843 PLAGL1 ENSG00000272692 CCDC158 CCT7 SLC39A3 MANEA-DT
HSPB9 TM4SF19 ENSG00000271018 ZNF181 ENSG00000229582 RELL1 KRT18P68 FSCN1 ANKRD36 GRAMD1A PPIL6 LIN7B LMAN1 RNF39 DEFB124 NCCRP1 GCA TGS1 SEMA6A COLGALT1 TIAM2 FABP5 EPN1 ZNF44 CACNA2D4
MIF4GD ENSG00000280893 DRD1 ABCC4 GEMIN8 SLC12A5-AS1 JMJD6 LHX2 NDST2 JAGN1 ASPSCR1 CSNK1G2-AS1 KNTC1 TIGAR AMHR2 ZFYVE9 LPIN3 GPANK1 PLEC DDHD1 NMNAT1 LOC124902940 BACH2 CHRD BRD7
SNRNP200 PPIA TSPAN5 TNNI3 ENSG00000253720 IL5 MEF2C-AS2 ST7L KLHL36 MIR193BHG DDX17 ENSG00000203321 SGSM3 LINC00851 GGPS1 ANK1 PLEKHA6 CUEDC1 GJB2 ENSG00000144785 PIBF1 PPP1CA ENSG00000265799 ATPAF1 ENSG00000274547
AP001160.3 NR2F2-AS1 SSNA1 IFNAR2-IL10RB PEX5 NEU1 CCDC6 ENSG00000268643 TRAF3IP3 SLC30A7 CDKL3 SPTLC1 ENSG00000258285 AL645608.7 LNCOC1 PRPF8 TEX54 RASIP1 FRMD6-AS1 WDR4 RAB4A-AS1 AC124016.2 TAOK2 TRAF3IP2-AS1 RFXANK
YME1L1 ENSG00000250622 ANGPTL6 ENSG00000231770 KAT5 CHFR MAT2B ZNF236-DT CAPZB RAB3GAP2 SRA1 INSIG1 ENSG00000272677 TSPAN4 MBD3L1 IREB2 AC022098.2 CAMK2G BCL2L13 SMYD3 CBX2 HAUS7 AL450992.1 AC106028.5 ABHD14A-ACY1
SLC35E2B TMEM131L NOC3L ENSG00000231706 DISP3 ENSG00000261485 SMAP2 CEP95 SSTR3 TNFSF12 MYCBP2-AS1 COL6A4P1 SNRNP70 AC073263.2 ENSG00000218772 IL4R ENSG00000225138 KCTD18 SOX17 YWHAQ MALT1 NEUID ECHDC2 KLF10 TOP6BL
PLA2G12A ARID1A ENSG00000269038 MIR3661 CCDC3 CLUL1 RAB11FIP1 PAX7 FAM227B FGF10 NFIB COQ8B PAF1 LATS1 ZNF8-DT EP400P1 DSP-AS1 SRGAP1 TPK1 DEAF1 RPL23AP5 RCCD1 ENSG00000260702 ENSG00000276805 ATCAY
KLHL9 FGL1 SGSH DYRK3 PHACTR1 LINC01820 RAB33B-AS1 PCDH20 NAIF1 AC023790.2 URB1 DHX9 SMIM24 TMEM201 FBXL6 SLC25A10 HGSNAT LPIN2 C8G NUP93 AEN ENSG00000226853 FBN1 FAM24B AC113189.1
KCNJ13 AGAP1 EXOSC10 ENSG00000240429 RNA5SP409 ENSG00000233723 ENSG00000272562 AC092119.3 FOXP4 DDX19A-DT CCR7 TNFRSF14 SRPK1 ZNF892 CT70 FLAD1 AC008574.1 ZNF513 AKAP9 ENSG00000263020 NTN3 TFG ELL2 TOX4 TWIST1
DERL2 HIPK1-AS1 SATB1 ZFHX3 ENSG00000258256 SVIP CHCHD7 OLMALINC PFDN2 MBD4 DCUN1D2 ATP6V1B2 CYB5A ENSG00000269054 ADAMTSL4 UROD THEMIS PPAN DACT3 CRHR1 PPP1CC HTR7P1 MEPCE PTCH1 AC012150.1
MCM9 FGF10-AS1 PARP12 ASB1 ZNF512 TRPM7 ENSG00000273049 MATCAP1 NDRG1 NIPSNAP1 AL445490.1 NME1-NME2 RPN1 SEMA3D C5AR1 RBCK1 ASIC1 DORIP1 RHBDF1 SSPN AL353771.1 NDUFB1 SMKR1 HUNK HLA-B
DNER PCSK4 RPL23AP7 FBLN1 CLK1 MATN3 TK2 LOC107985792 ZNF580 SEMA6B ZNF549 MEIS1 GOSR1 NDFIP2-AS1 GCHFR XBP1 RNF32-DT SLC19A1 AP006287.2 RNF31 PSMC2 RNA5SP121 CORO7 SNRPN CYP27A1
GTSE1 ENSG00000261197 PLK3 CHD8 ICAM5 CAV2 RGL1 ZNF84-DT UBOX5 ENSG00000224157 MDK DYNLT2B ENSG00000105889 PEX14 CREM TRPV3 TUFM AC068724.1 ZNF775-AS1 RMRP EFEMP2 NARS1 PHLDB2 SLC48A1 OSBP2
ZNF212 MTCH1 RNF6 COPS9 AC097639.1 NUB1 NPTX1 SLC37A3 AC008738.1 ATXN2-AS CFAP99 TBL1XR1 ENSG00000271099 ACO1 RPP38-DT ENSG00000269139 OR13C2 ENSG00000263453 KDSR H1-0 KDM2A LINGO1 NNT AC092143.2 ABCA3
CACNA1E GPR180 GNL1 WWP1 EPB41L4B LINC01191 CDK5R1 TNFSF13 NHSL2 CDKN1B USP3-AS1 CHMP4B INPP5A MYH11 YJU2B MBD1 TPRG1LP1 RRP36 ENSG00000230641 NANP HSPB2-C11orf52 SIX5 USHBP1 IPO9-AS1 AC020765.2
TPTE AC092070.4 CNGA4 ENSG00000220204 APEX1 ENSG00000280040 BLTP2 MYG1 ENSG00000236200 PHLDA3 ENSG00000245910 GNAI1 AC005920.1 CACNA2D2 LY6E CCDC137 VANGL1 BRSK1 SNUPN HSF1 ARL10 WDR1 SLC26A1 TNK1 HS3ST5
ZFP90 RARG EEF2 DERL3 SH3RF1 WDSUB1 SMARCC1 ARHGEF18 TRIM6-TRIM34 CD68 FAM171B LRRC17 ENSG00000273472 ARPC4 TAF4B TMEM263 B4GALT4 FGF5 COPB2-DT ARHGAP33 MYRIP PARP4 AC087741.1 BAX ARHGAP19
ZNF326 FANCI KIF23 TRAF7 CORO6 MXI1 CPXM1 PRPF18 ENSG00000259788 TMEM9B ZDHHC20 CEP170 SNORD65C DERA TTL CCND2 CHRNA5 AP001062.1 HMCN2 UPF3A BAD MIR6080 PFN2 DUSP3 AC100778.3
RECQL4 NTN5 NSUN5 ZBTB40 CDKL1 AP1B1 CYB561D1 AC010907.1 PMEL ENSG00000261242 AC093503.1 ZFP64 SIN3A EXOSC8 AGFG2 LOC124904890 TMEM243 SIK3 DNM1L LOC100631258 KDM6A FRG1BP DPH1 ADIPOR1 LOC124900362
ATP5F1E SLC25A39 AC079336.1 ENSG00000236519 CCDC92 GMEB1 BLTP3B-DT CDK5 FBXW7 ENSG00000278998 VPS16 EPHX1 DUSP26 SEC31A ENSG00000273249 GPC1-AS1 TTBK1 ENSG00000255730 DNAJA2 IFT46 AC125494.1 ZC3H14 C5orf15 MARCHF8 DAAM2
SLC22A23 MAP3K5 PRXL2A LMLN HSPB1 PPP2R3A CD46 POLDIP3 AC117394.2 TFF3 PPP1R13L NR2F6 LOC124900256 RILPL2 PFDN1 PPP2R5A C1RL CCT2 AL031666.3 GTF2IP12 STRN SNRPD2 SRXN1 CNNM2 CHCT1
ZNF684 AC092171.4 AC079447.1 SEC1P LINC01635 ENSG00000268230 ENSG00000119812 ENSG00000279799 HIRIP3 CIAO1 MAPRE3 TRIM32 MPHOSPH6 TONSL HP1BP3 CDK9 CCDC9 MYH7B ZNRF1 DYNLT2 ENSG00000246877 WDFY1 PLPP5 APBA1 PHIP
SOX5 LINC01664 NDE1 TMEM222 KIF23-AS1 HEXIM1 NIPSNAP2 XNDC1N ENSG00000258384 MCRIP2 AJUBA ARHGDIG CRIM1 NAGLU KCNMB4 GPSM2 DBF4 RBM39 CLCN7 NDUFA11 MARCHF4 SIRT6 INSYN1 LINC02067 KRT8P43
ZNF654 RNFT1 CRTC2 LEPR GDPD3 MTHFR PRKCQ-AS1 NIBAN3 PIK3IP1 STK32C AK8 ENSG00000256500 SLC4A8 PTCD1 ANXA7 SLC35G2 MTCH2 RABL2B DHCR24 MORN2 TNFRSF1B FSIP2 MEF2D ENSG00000273025 YTHDF1
KCTD15 PPP1R3F AC008897.2 SARAF RN7SL525P FAH ENSG00000283590 AL138831.2 TRNAU1AP ZFAS1 ENSG00000255992 FA2H PPP2R2A CFAP410 CERKL SGPP1 PRTG NSMAF FGFR3 MTX2 TMCC3 PGM3 PTPRU ENSG00000254791 PCNX3
HOXC5 HSPA1B CNN3 ISCA2 MIOS FNDC3A FOXRED2 EMC3 NOTUM PGC CLASP2 TRABD2B FBXO36 SF3B3 HIGD1A TRIM15 METTL8 CNOT4 RABGEF1 SF1 MEAK7 ENSG00000273658 ATP6V0E2-AS1 PKM SLC25A5
AP5B1 AC106873.1 ADAT3 HTR7 BCR CPLANE2 ENSG00000251333 TMEM184C DES PITPNA AC027031.2 WDR46 FSTL1 ENSG00000159216 PRR36 SNX14 KIAA0513 DUSP16 SEMA4G ABCD1 NCOA4 ELMOD2 SYMPK CASP7 UNC93B1
H2AC4 ANKRD65 FKBP4 ENSG00000272269 LEPROT PIANP AP000547.3 STK38L NCSTN SLC9A8 SEPTIN5 AC003084.1 NCOA6 ENPP4 ZNF786 SUPT20H ENSG00000266969 YWHAZ AOC4P RBX1 PAX2 FAM81B XRCC6 ENSG00000269095 KLC4
AC093512.1 ENSG00000234685 ENSG00000237276 AC008543.5 TNK2 DDRGK1 FAM135A AL139288.1 ST6GALNAC1 ENSG00000259515 CLIP1 SPPL3 ROBO1 RPL23AP21 ENSG00000236255 ZBTB43 ENSG00000249650 UQCC6 SLC47A1 DYRK1A ENSG00000258186 ADD2 PYY CLN3 ENSG00000228288
PGRMC2 LINC02762 VPS13C PPT1 CHKB ENSG00000230955 HMGCS1 QTMAN RN7SL846P RB1-DT AL592431.1 ENSG00000170919 AC008277.1 PRSS22 PALLD WDR35 HIP1R MRPL2 TIMM17A DICER1-AS1 CMC2 SMIM12 RNA5SP491 EEF1AKMT2 C2orf15
CTBP1 CCNE2 THAP7-AS1 GSEC GATA6 GIGYF2 RNF125 NCOR1 GPR137C MERTK E4F1 PTGES2 ARFGAP3 MAPKBP1 MIR200C DBIL5P AC010729.2 PROZ AP001412.1 BCL7A RAB6B AC025262.1 ENSG00000267647 GJD2-DT KNOP1
VIPAS39 CFAP20 AL035420.3 GLRX5 VLDLR AC093702.1 C2CD5 ARHGEF4 TAS1R1 TESK2 ENSG00000139323 MIR4727 ENSG00000236617 B4GALNT2 KMT5A KIF18A PRRG4 PIGC ANO8 ANKRD9 TSLIG1 DOC2A NSMCE2 ERCC6L2 CHPF2
DDX54 ZYG11A AC005696.1 ENSG00000243609 PHF1 GPR137 FIBCD1 HMX3 RNF14 CRYGS KCNJ2 PPP1R14A ENSG00000262481 FOXM1 TTC31 ENSG00000283352 NEFH ENSG00000247699 SMURF2 MSH2 TMEM11-DT ADAMTS3 GGH CCDC12 ENSG00000228201
TMEM105 RPS21 EHBP1 ENSG00000224493 ENSG00000268790 ANKRD28 NKX1-2 HOXC-AS2 NBR1 SEPTIN2 MAGI2-AS3 PTPRA LRRC31 ENSG00000267629 ARGLU1 ZNF627 BAZ2A NDUFS6 CELF1 CCDC40 HNRNPUL2-BSCL2 BEX3 RRP1B UBE2D3 IRF2
HPCA FBXO39 DDX31 HTR6 HOXB8 PIP4K2C UNKL-AS1 JADE2 APTX TMEM255B PHKB NPRL3 BEND3 ENSG00000236341 CMTR1 AEBP2 AC090607.5 C19orf53 SLC27A4 SGO2 PIAS1 ENSG00000280303 L3MBTL2 THAP9-AS1 MTCYBP6
TXNDC11 DRAM1 PRKACA SOS1 TMEM116 CHRNA4 DTD2 CYP51A1 RNU7-27P E2F8 PTPRB ENSG00000269961 FCHO1 H2AC6 MIR3936HG DHFR PPFIA2 CHURC1 ZBED5-AS1 TMEM134 HAGLR FOXJ2 FGFRL1 FBXO22 CFAP298
GTF3C6 VSTM2A CYFIP2 RDH8 H3-3A STMN3 OLFML2B FBXO10 TIGD1 NDUFA6-DT UVSSA ALDH3A2 KPNA5 AC009061.1 GP1BB TDRKH-AS1 SBF2-AS1 FOXG1 SAP30L-AS1 PRKG1 ZNF398 ENSG00000279886 TPD52 ATRAID CYB5D1
ZDHHC7 NORAD ACVR2B ARRDC2 ADGRG3 ENSG00000258704 NSUN6 AL157904.1 SSBP4 EEIG1 ZNF699 ATN1 NLRP1 DMRT3 GTF3C4 MIR199A1 AC018653.3 SLC25A5-AS1 ZNF579 ENSG00000276428 SMIM1 ENSG00000233108 EXOSC7 YWHAH ENSG00000273189
NDUFC1 TESMIN ENSG00000267125 DNAJC17 COMMD3 ANXA6 NIT2 MYH9-DT LRRC36 VNN2 ZBTB10 PPIB DEPDC7 LFNG MED13 CBFA2T3 LTBP2 SLC25A19 AL139412.1 UCHL1-DT KIFC1 MTERF3 OR5BH1P MT-ATP6 DHX58
RHOBTB1 RAET1E-AS1 KRTCAP2 ENSG00000280190 CDC20 COMMD8 ENSG00000258457 RNU1-109P JUP SNORD104 AC009720.1 FTCD ENSG00000230952 BAG5 PJA2 AC020910.5 SLTM MARK2P12 CCNG2 COL7A1 SMIM20 PLCZ1 ENSG00000258728 VPS26A PLIN4
CABP1 ISM2 ENSG00000229666 KCNQ1OT1 IKZF3 ENSG00000261423 RAB2A TEDC2-AS1 H2BC11 LINC01432 GADD45B NOL10 MCTP2 OSBPL6 SH2B1 ENSG00000214646 ITGAV SUGT1 ENSG00000283189 POU6F1 RPS27L ZFYVE21 HDAC2 COX10-DT CDK6-AS1
AC016737.2 MRPS33 MAP1LC3A PSMD12 XRCC1 ENSG00000262539 PRMT7 OXSR1 ENSG00000272888 NAA50P2 PKP3 NIPAL2 ZNF518A DPCD SLC2A11 CD82 CCDC78 UBALD2 SH3BGR DNAJC16 PRDM16-DT VAMP5 PSMG3 AC008735.2 ELP1
AHNAK FARSA ENSG00000262583 FZD7 ENSG00000280088 RNASEK S100A10 PDE6D VAMP4 ENSG00000272410 TIMM29 TRIM29 SEZ6 EEF1AKMT3 DBI BRCC3 CNBD2 DYNC2H1 SEMA3G RGS3 ENTPD8 CLINT1 TPPP NECTIN2 ENSG00000227799
LRRFIP2 HSD17B12 SAXO2 ENSG00000250349 ADGRL1 CDC34 DDN-AS1 SOX9-AS1 ACKR2 ASGR2 AMMECR1L JAK1 SCNN1A ENSG00000270562 IL1RN LINC01762 DNAAF3 NEDD8 AC016396.2 ZNF765 TXNDC9 PELP1-DT AC022201.1 PPP2R3B Z82244.2
RN7SL471P TGFBRAP1 AC091965.1 WAPL-DT RAB5A RNF114 MEGF9 TMEM39B HOMER1 ABCF3 ARRDC1 ARHGEF10 AL035701.1 NOD1 CMPK2 RMDN1 EXD3 TAS2R42 ENSG00000196295 AC020659.2 SEC16A ENSG00000279601 DCTPP1 KIRREL2 ATE1
ENSG00000273106 UCP2 FAM76A NFRKB CBLC LOC122394732 SLC4A2 MTRR ABCC10 RNU7-190P OXTR TRIB3 TPD52L2 BTAF1 VPS53 LOC115308161 ENSG00000215838 GET1 KLF14 B3GLCT SERTAD3 SEC14L1 METTL26 CDC42EP1 RABEP2
USP45 NRP2 PSME1 C18orf54 POLR2I ENSG00000240050 ENSG00000277809 TMEM254 PGGHG SWI5 A1BG-AS1 HSF2BP ZNRD2 RNU2-61P MT2A KCNC4 ASF1B CLN8-AS1 MGC16275 MCAM NUDT19 ENSG00000254854 AMN1-AS1 ENSG00000225293 MECR
HOXA13 CACNA1G KIF3C ECSIT SNORA14B CTF1 DCAF16 CORO1C RFC1 ENSG00000242797 GRM2 QSOX2 WDR11 RASSF3 LOC101928965 ENSG00000234457 RTF2 AC026740.1 SMG1P5 ZIM2-AS1 AC012531.1 ARMC7 MARK1 CTHRC1 NTSR1
AC093627.3 G3BP1 SRMS KSR2 EBF4 ATP2C1 PCOLCE-AS1 SPRY3 GABARAPL1 NCAPG2 ANKRD13B FDX2 RND3 TFEB MHENCR COMMD6 LOXHD1 CEROX1 METAP1 RGS9 ENSG00000215367 RPS8 LIMS1 ARHGAP31-AS1 RPLP2
CDC42BPA DHRS3 ECT2 EMILIN1 AAGAB BTBD2 LRRC14 CHCHD1 RNPS1 HTR1B CASC3 ENSG00000228350 UFL1 CCNY AC087289.5 QKI ENSG00000279073 FOS SNORA26 ENSG00000225675 ENSG00000251450 FASTKD4 ELMO3 MYO1C PYCR2
IFT140 SUPT16H LOC105370802 GMNN TMEM253 C16orf46 YRDC BBIP1 ENSG00000277427 BAHCC1 LIPT1 FMO6P SNX4 GABRA2 HSD17B8 SNX8 RAB9A TIGD3 CCDC9B SDHD LINC02482 GLDN MRPS34 RNU6-339P IRX4
HDIP1 CPNE1 TNFSF14 EVA1C INSIG2 ARL1 AF279873.4 AC009133.2 THAP4 AL135908.1 TASOR2 COL6A2 LHX1 ENSG00000267280 POLA1 HAUS5-DT ANKRD39 CHAMP1 KBTBD3 RFX3 WDR47 FGF13 USP38 ENSG00000233040 SPON2
CKS2 NYNRIN MFAP3 DHRS1 AC011731.1 TPST1 TTC33 ENSG00000228956 PDCD11 TMTC4 TEAD3 DENR IKZF2 AC073062.1 DIABLO MASCRNA GIT2 MMP17 ENOPH1 MIR762HG ZC3H10 HOXA2 ZC4H2 WDR59 TMEM265
RPL35 WNT1 SERPINF1 RN7SK ARL16 MCL1 ARL2 BRIP1 MSMO1 MALSU1 SNAPIN RBFOX2 RNU6-566P LOC441179 ENSG00000279753 MBD5 CASP3 ACAT2 NKPD1 CDKN2D ENSG00000245768 SDCBP MKNK2 RELT SBDS
SPCS1 HERPUD1 SMG7-AS1 CHRNA7 ROMO1 MINAR1 ST3GAL5 ATF7-NPFF HDGF NXF1 ENSG00000279100 LOC124904522 RNA5SP474 ENSG00000273179 MAP3K10 NUDT18 AAK1 RPS2 ZFPL1 GOLGA2 LPGAT1-AS1 ENSG00000260714 CLDN19 CA4 RC3H1-DT
CCDC88A PIDD1 KDM6B ENSG00000233396 POLD4 LINC00853 PIGO-AS1 MIA3 CBL TJAP1 ENSG00000244513 PGPEP1 COQ10A JARID2 IFI44 GINS2 DNAH12 PSMD13 ISCU CDRT15P3 PIK3AP1 TRIM26 LOC124903629 CRPPA TRAV12-2
TBC1D5 ENSG00000281162 SUN1 SENP6 ORC5 ENSG00000259275 NAPA PDE8A EIF2D ZNF696 ENSG00000279259 IBA57 AHSA1 ENSG00000229931 RRAS2 AL162258.2 ZNF143 VIPR2 SNORD2 FAM131A OVOS2P AC004156.1 SNORD12C CDCA5 ENSG00000250264
RPL26 HIBADH OR52J1P GPR157 ENSG00000258271 ENSG00000225039 LRFN4 CREBRF FAM151B NAA10 SPNS2 BBOF1 PLCG1 KLK1 PARD3 ENSG00000255439 ELAVL3 BAZ1B INTS3 XRCC2 GLB1 MRGPRG-AS1 DUSP28 FOXP1 AC079305.1
IGSF3 TGFBR2 ENSG00000231840 ENTREP2 RNU6-8 MBD6 YY1 SLC38A2-AS1 DNAJC28 RIF1 ENSG00000266929 LIAT1 WDR45 TMCO4 FAM86C2P SLC39A11 NR2C1 LOC124902280 NCAPD2 RUSF1-DT PRKG2 EID2 IQCC RFX5-AS1 POU2F1
TGIF2-RAB5IF PARP10 CMTM4 UBE3A NIM1K ARFGEF3 NACC2 CREB3 ZNF655 ATG13 EMC9 MARS1 VPS26C KYAT3 ENSG00000274269 ENSG00000244239 RNU6-760P ENSG00000275645 PARP4P3 TRIM24 BUD13-DT ENSG00000260213 SRSF9 MRPL28 JAZF1
GCC2 C1orf105 ENSG00000259843 ENSG00000225806 PIK3CD SCAF4 AL356652.1 YTHDC1 NKX2-2 CPOX AC100835.1 TMEM225B PITPNM1 LOC400622 HMG20A EEF1GP7 CTNNA1 BCAP31 ENSG00000279708 SPECC1-DT FADS1 RCC2P5 AC005944.1 IRX5 TSPAN14
ABHD6 ENSG00000238123 ARHGAP1 ENSG00000253917 ENSG00000258900 ZHX1-C8orf76 PDIA5 CLUH KCNK5 CCDC157 SYTL4 UPP1 PPP1R14B-AS1 JUND PLEKHG4 SETD9 GRB2 OSBPL5 HNRNPAB ENO3 RPS3 ITPA SMAD1 G3BP2 RFC2
ENSG00000215790 ZNF436 AC009126.1 ATP6V1G2 SNHG19 ARVCF ENTREP3 SPMAP2L PDIA6 SRF TUBG1P MAPKAP1 SPEF2 AP004609.3 GPS2 BRD9 CDC20-DT ENSG00000262660 ANKRD10 LOC105372430 ZNF511-PRAP1 ENSG00000064489 ENSG00000238168 BBX TTC39C

Factor: HNRNPK (heterogeneous nuclear ribonucleoprotein K)
